Organism: Homo sapiens
Source: Enrichr library GWAS Catalog 2025
Set type: genes mapped to variants associated with a trait
Resource: https://www.ebi.ac.uk/gwas

Genes (84):
- ADAMTS8 (ADAM metallopeptidase with thrombospondin type 1 motif 8)
- ADM (adrenomedullin)
- ADRB1 (adrenoceptor beta 1)
- ALDH2 (aldehyde dehydrogenase 2 family member)
- ARHGAP42 (Rho GTPase activating protein 42)
- AS3MT (arsenite methyltransferase)
- ATP2B1 (ATPase plasma membrane Ca2+ transporting 1)
- ATXN2 (ataxin 2)
- BANK1 (B cell scaffold protein with ankyrin repeats 1)
- CABCOCO1 (ciliary associated calcium binding coiled-coil 1)
- CACNB2 (calcium voltage-gated channel auxiliary subunit beta 2)
- CAMK4 (calcium/calmodulin dependent protein kinase IV)
- CAPZA1 (capping actin protein of muscle Z-line subunit alpha 1)
- CASZ1 (castor zinc finger 1)
- CCL20 (C-C motif chemokine ligand 20)
- CDH13 (cadherin 13)
- CHIC2 (cysteine rich hydrophobic domain 2)
- CNNM2 (cyclin and CBS domain divalent metal cation transport mediator 2)
- CNTN4 (contactin 4)
- COL5A1 (collagen type V alpha 1 chain)
- CSK (C-terminal Src kinase)
- CYB5R2 (cytochrome b5 reductase 2)
- CYP17A1 (cytochrome P450 family 17 subfamily A member 1)
- DAPK1 (death associated protein kinase 1)
- DAW1 (dynein assembly factor with WD repeats 1)
- DEFA6 (defensin alpha 6)
- DEFB1 (defensin beta 1)
- EBF1 (EBF transcription factor 1)
- EDN3 (endothelin 3)
- ENPEP (glutamyl aminopeptidase)
- EVX1 (even-skipped homeobox 1)
- FES (FES proto-oncogene, tyrosine kinase)
- FGF5 (fibroblast growth factor 5)
- FHIT (fragile histidine triad diadenosine triphosphatase)
- FIGN (fidgetin, microtubule severing factor)
- GNAS (GNAS complex locus)
- GOLGA7B (golgin A7 family member B)
- GOSR2 (golgi SNAP receptor complex member 2)
- GPATCH2L (G-patch domain containing 2 like)
- GRB14 (growth factor receptor bound protein 14)
- GUCY1A1 (guanylate cyclase 1 soluble subunit alpha 1)
- GUCY1B1 (guanylate cyclase 1 soluble subunit beta 1)
- HFE (homeostatic iron regulator)
- JAG1 (jagged canonical Notch ligand 1)
- KCNMA1 (potassium calcium-activated channel subfamily M alpha 1)
- KLHL32 (kelch like family member 32)
- MAP4 (microtubule associated protein 4)
- MECOM (MDS1 and EVI1 complex locus)
- MOV10 (Mov10 RNA helicase)
- MTHFR (methylenetetrahydrofolate reductase)
- MYO16 (myosin XVI)
- NPPB (natriuretic peptide B)
- NPR3 (natriuretic peptide receptor 3)
- NT5C2 (5'-nucleotidase, cytosolic II)
- NXN (nucleoredoxin)
- PHACTR1 (phosphatase and actin regulator 1)
- PIK3CG (phosphatidylinositol-4,5-bisphosphate 3-kinase catalytic subunit gamma)
- PLEKHA7 (pleckstrin homology domain containing A7)
- PLEKHG1 (pleckstrin homology and RhoGEF domain containing G1)
- PLPPR5 (phospholipid phosphatase related 5)
- POC1B (POC1 centriolar protein B)
- PPP3CA (protein phosphatase 3 catalytic subunit alpha)
- PRDM8 (PR/SET domain 8)
- PTPN11 (protein tyrosine phosphatase non-receptor type 11)
- RGS21 (regulator of G protein signaling 21)
- RPL6 (ribosomal protein L6)
- RSPO3 (R-spondin 3)
- RXRA (retinoid X receptor alpha)
- SFRP5 (secreted frizzled related protein 5)
- SLC17A2 (solute carrier family 17 member 2)
- SLC17A3 (solute carrier family 17 member 3)
- SLC39A8 (solute carrier family 39 member 8)
- SLC4A7 (solute carrier family 4 member 7)
- SOX6 (SRY-box transcription factor 6)
- ST7L (suppression of tumorigenicity 7 like)
- STK39 (serine/threonine kinase 39)
- SULT1C3 (sulfotransferase family 1C member 3)
- SYNJ2BP (synaptojanin 2 binding protein)
- TBX3 (T-box transcription factor 3)
- TBX5 (T-box transcription factor 5)
- TENT5A (terminal nucleotidyltransferase 5A)
- TMEM182 (transmembrane protein 182)
- ULK4 (unc-51 like kinase 4)
- ZNF652 (zinc finger protein 652)

Set: BLOOD PRESSURE
